Hypokalemia
Homo sapiens, Human Phenotype Ontology gene annotations

The concentration of potassium(1+) in the blood circulation is below the lower limit of normal.

Identifier: HP:0002900
Synonyms: Decreased potassium(1+) concentration; Decreased potassium(1+) level; Decreased potassium(1+) level in blood; Low blood potassium levels; Reduced potassium(1+) concentration; Reduced potassium(1+) level
Parent terms: is a Abnormal circulating potassium concentration
Child terms with annotated genes: Episodic hypokalemia (6)

Genes with this phenotype in their diseases (62):
- AIP (AHR interacting HSP90 co-chaperone): ACTH-secreting pituitary adenoma (OMIM:219090)
- ASL (argininosuccinate lyase): Argininosuccinic aciduria (ORPHA:23, occasional)
- ATP1A1 (ATPase Na+/K+ transporting subunit alpha 1): hypomagnesemia, seizures, and impaired intellectual development 2 (OMIM:618314, 3/3)
- ATP6V0A4 (ATPase H+ transporting V0 subunit a4): renal tubular acidosis, distal, 3, with or without sensorineural hearing loss (OMIM:602722, 25/27)
- ATP6V1B1 (ATPase H+ transporting V1 subunit B1): renal tubular acidosis, distal, 2, with progressive sensorineural hearing loss (OMIM:267300, 7/8)
- BMPR1A (bone morphogenetic protein receptor type 1A): juvenile polyposis syndrome (OMIM:174900)
- BSND (barttin CLCNK type accessory subunit beta): Bartter syndrome type 4 (ORPHA:89938, very frequent); Bartter disease type 4A (OMIM:602522, 1/1)
- CACNA1D (calcium voltage-gated channel subunit alpha1 D): aldosterone-producing adenoma with seizures and neurological abnormalities (OMIM:615474, 2/2); Primary hyperaldosteronism-seizures-neurological abnormalities syndrome (ORPHA:369929, very frequent)
- CACNA1S (calcium voltage-gated channel subunit alpha1 S): hypokalemic periodic paralysis, type 1 (OMIM:170400, 1/1); Thyrotoxic Periodic Paralysis (OMIM:188580)
- CASR (calcium sensing receptor): autosomal dominant hypocalcemia 1 (OMIM:601198, occasional)
- CDH23 (cadherin related 23): TSH-secreting pituitary adenoma (ORPHA:91347, occasional)
- CDKN2A (cyclin dependent kinase inhibitor 2A): Adrenocortical carcinoma (ORPHA:1501, frequent)
- CLCN2 (chloride voltage-gated channel 2): Familial hyperaldosteronism type II (ORPHA:404, occasional); familial hyperaldosteronism type II (OMIM:605635, 1/1)
- CLCNKA (chloride voltage-gated channel Ka): Bartter syndrome type 4 (ORPHA:89938, very frequent); Bartter disease type 4B (OMIM:613090)
- CLCNKB (chloride voltage-gated channel Kb): Bartter syndrome type 4 (ORPHA:89938, very frequent); Bartter disease type 4B (OMIM:613090); Bartter disease type 3 (OMIM:607364, 17/17); 1 more
- CLDN10 (claudin 10): HELIX syndrome (OMIM:617671)
- CTNNB1 (catenin beta 1): Adrenocortical carcinoma (ORPHA:1501, frequent)
- CTNS (cystinosin, lysosomal cystine transporter): nephropathic cystinosis (OMIM:219800, 3/3); Infantile nephropathic cystinosis (ORPHA:411629, very frequent); Juvenile nephropathic cystinosis (ORPHA:411634, occasional)
- CYP11B1 (cytochrome P450 family 11 subfamily B member 1): congenital adrenal hyperplasia due to 11-beta-hydroxylase deficiency (OMIM:202010); Congenital adrenal hyperplasia due to 11-beta-hydroxylase deficiency (ORPHA:90795, very frequent); Familial hyperaldosteronism type I (ORPHA:403, occasional)
- CYP11B2 (cytochrome P450 family 11 subfamily B member 2): Familial hyperaldosteronism type I (ORPHA:403, occasional)
- CYP17A1 (cytochrome P450 family 17 subfamily A member 1): Congenital adrenal hyperplasia due to 17-alpha-hydroxylase deficiency (ORPHA:90793, frequent)
- DEF6 (DEF6 guanine nucleotide exchange factor): immunodeficiency 87 and autoimmunity (OMIM:619573, 1/3)
- EHHADH (enoyl-CoA hydratase and 3-hydroxyacyl CoA dehydrogenase): Primary Fanconi renotubular syndrome (ORPHA:3337, frequent)
- FXYD2 (FXYD domain containing ion transport regulator 2): renal hypomagnesemia 2 (OMIM:154020, 2/6)
- GATM (glycine amidinotransferase): Primary Fanconi renotubular syndrome (ORPHA:3337, frequent)
- GEMIN4 (gem nuclear organelle associated protein 4): neurodevelopmental disorder with microcephaly, cataracts, and renal abnormalities (OMIM:617913, 1/3)
- H6PD (hexose-6-phosphate dehydrogenase/glucose 1-dehydrogenase): Hyperandrogenism due to cortisone reductase deficiency (ORPHA:168588, occasional)
- HSD11B1 (hydroxysteroid 11-beta dehydrogenase 1): Hyperandrogenism due to cortisone reductase deficiency (ORPHA:168588, occasional)
- HSD11B2 (hydroxysteroid 11-beta dehydrogenase 2): apparent mineralocorticoid excess (OMIM:218030); Apparent mineralocorticoid excess (ORPHA:320, very frequent)
- INSR (insulin receptor): Donohue syndrome (ORPHA:508, occasional); Rabson-Mendenhall syndrome (ORPHA:769, occasional)
- KCNJ1 (potassium inwardly rectifying channel subfamily J member 1): Bartter disease type 2 (OMIM:241200, 9/9)
- KCNJ10 (potassium inwardly rectifying channel subfamily J member 10): EAST syndrome (ORPHA:199343, very frequent); EAST syndrome (OMIM:612780, 5/5)
- KCNJ18 (potassium inwardly rectifying channel subfamily J member 18): thyrotoxic periodic paralysis, susceptibility to, 2 (OMIM:613239, 8/8)
- KCNJ2 (potassium inwardly rectifying channel subfamily J member 2): Andersen-Tawil syndrome (OMIM:170390)
- KCNJ5 (potassium inwardly rectifying channel subfamily J member 5): familial hyperaldosteronism type III (OMIM:613677); Familial hyperaldosteronism type III (ORPHA:251274, very frequent)
- MAGED2 (MAGE family member D2): Bartter disease type 5 (OMIM:300971)
- NDUFAF6 (NADH:ubiquinone oxidoreductase complex assembly factor 6): Primary Fanconi renotubular syndrome (ORPHA:3337, frequent)
- NHEJ1 (non-homologous end joining factor 1): Cernunnos-XLF deficiency (OMIM:611291, 1/1)
- NR3C1 (nuclear receptor subfamily 3 group C member 1): Generalized glucocorticoid resistance syndrome (ORPHA:786, frequent)
- NUP214 (nucleoporin 214): encephalopathy, acute, infection-induced, susceptibility to, 9 (OMIM:618426, 1/3)
- OCRL (OCRL inositol polyphosphate-5-phosphatase): Oculocerebrorenal syndrome of Lowe (ORPHA:534, frequent)
- PKD2 (polycystin 2, transient receptor potential cation channel): polycystic kidney disease 2 (OMIM:613095, 1/1)
- PRKAR1A (protein kinase cAMP-dependent type I regulatory subunit alpha): Adrenocortical carcinoma (ORPHA:1501, frequent)
- RRAGD (Ras related GTP binding D): hypomagnesemia 7, renal, with or without dilated cardiomyopathy (OMIM:620152, 4/9)
- SCN4A (sodium voltage-gated channel alpha subunit 4): hypokalemic periodic paralysis, type 1 (OMIM:170400, 1/1); hypokalemic periodic paralysis, type 2 (OMIM:613345, 2/2); Hyperkalemic periodic paralysis (ORPHA:682, occasional)
- SCNN1A (sodium channel epithelial 1 subunit alpha): Liddle syndrome 3 (OMIM:618126, 2/2); Liddle syndrome (ORPHA:526, very frequent)
- SCNN1B (sodium channel epithelial 1 subunit beta): Liddle syndrome 1 (OMIM:177200, 3/3); Liddle syndrome (ORPHA:526, very frequent)
- SCNN1G (sodium channel epithelial 1 subunit gamma): Liddle syndrome 2 (OMIM:618114, 7/7); Liddle syndrome (ORPHA:526, very frequent)
- SERPINA6 (serpin family A member 6): corticosteroid-binding globulin deficiency (OMIM:611489, 1/1)
- SLC12A1 (solute carrier family 12 member 1): Bartter disease type 1 (OMIM:601678, 5/5)
- SLC12A3 (solute carrier family 12 member 3): Gitelman syndrome (OMIM:263800); Gitelman syndrome (ORPHA:358, very frequent)
- SLC26A3 (solute carrier family 26 member 3): congenital secretory chloride diarrhea 1 (OMIM:214700, 6/6)
- SLC2A2 (solute carrier family 2 member 2): glycogen storage disease due to GLUT2 deficiency (OMIM:227810)
- SLC34A1 (solute carrier family 34 member 1): Primary Fanconi renotubular syndrome (ORPHA:3337, frequent)
- SLC4A1 (solute carrier family 4 member 1 (Diego blood group)): renal tubular acidosis, distal, 4, with hemolytic anemia (OMIM:611590); autosomal dominant distal renal tubular acidosis (OMIM:179800, 5/18)
- SLC4A4 (solute carrier family 4 member 4): autosomal recessive proximal renal tubular acidosis (OMIM:604278, 1/1)
- SMAD4 (SMAD family member 4): juvenile polyposis syndrome (OMIM:174900)
- TERT (telomerase reverse transcriptase): Adrenocortical carcinoma (ORPHA:1501, frequent)
- TP53 (tumor protein p53): Adrenocortical carcinoma (ORPHA:1501, frequent)
- UNC45A (unc-45 myosin chaperone A): osteootohepatoenteric syndrome (OMIM:619377, 1/4)
- USP8 (ubiquitin specific peptidase 8): ACTH-secreting pituitary adenoma (OMIM:219090)
- ZNRF3 (zinc and ring finger 3): Adrenocortical carcinoma (ORPHA:1501, frequent)

Genes in whose patients this phenotype was looked for and not seen (1):
- GATM : Fanconi renotubular syndrome 1 (OMIM:134600, 0/1)

Further genes annotated to more specific terms (2):
KCNE3 GABRA3
